Organism: Homo sapiens
Source: Harmonizome dataset HPO Gene-Disease Associations
Set type: phenotype
Association: gene-phenotype associations by mapping disease genes to disease phenotypes
Measurement: association by data aggregation

Genes (65):
- AIMP1 (aminoacyl tRNA synthetase complex interacting multifunctional protein 1)
- MT-ND4 (mitochondrially encoded NADH dehydrogenase 4)
- ITGA6 (integrin subunit alpha 6)
- RAPSN (receptor associated protein of the synapse)
- IBA57 (iron-sulfur cluster assembly factor IBA57)
- MT-TQ (mitochondrially encoded tRNA glutamine)
- MT-TS1 (mitochondrially encoded tRNA serine 1 (UCN))
- MT-TL1 (mitochondrially encoded tRNA leucine 1 (UUA/G))
- MT-TS2 (mitochondrially encoded tRNA serine 2 (AGU/C))
- PSMB8 (proteasome 20S subunit beta 8)
- KAT6B (lysine acetyltransferase 6B)
- MT-TF (mitochondrially encoded tRNA phenylalanine)
- PIEZO2 (piezo type mechanosensitive ion channel component 2)
- MT-CO3 (mitochondrially encoded cytochrome c oxidase III)
- MT-TW (mitochondrially encoded tRNA tryptophan)
- KLHL41 (kelch like family member 41)
- SOX10 (SRY-box transcription factor 10)
- CHRNG (cholinergic receptor nicotinic gamma subunit)
- ESCO2 (establishment of sister chromatid cohesion N-acetyltransferase 2)
- PSAT1 (phosphoserine aminotransferase 1)
- MT-ND5 (mitochondrially encoded NADH dehydrogenase 5)
- VIPAS39 (VPS33B interacting protein, apical-basolateral polarity regulator, spe-39 homolog)
- ZC4H2 (zinc finger C4H2-type containing)
- FKBP10 (FKBP prolyl isomerase 10)
- CHST14 (carbohydrate sulfotransferase 14)
- ERCC5 (ERCC excision repair 5, endonuclease)
- PIP5K1C (phosphatidylinositol-4-phosphate 5-kinase type 1 gamma)
- SLC9A6 (solute carrier family 9 member A6)
- CHRNE (cholinergic receptor nicotinic epsilon subunit)
- CHRNA1 (cholinergic receptor nicotinic alpha 1 subunit)
- CHRNB1 (cholinergic receptor nicotinic beta 1 subunit)
- GBA1 (glucosylceramidase beta 1)
- PLOD2 (procollagen-lysine,2-oxoglutarate 5-dioxygenase 2)
- ALG3 (ALG3 alpha-1,3- mannosyltransferase)
- ERCC1 (ERCC excision repair 1, endonuclease non-catalytic subunit)
- MT-ND6 (mitochondrially encoded NADH dehydrogenase 6)
- PHGDH (phosphoglycerate dehydrogenase)
- ZNF335 (zinc finger protein 335)
- CHRND (cholinergic receptor nicotinic delta subunit)
- MUSK (muscle associated receptor tyrosine kinase)
- NEB (nebulin)
- TRPV4 (transient receptor potential cation channel subfamily V member 4)
- ACTA1 (actin alpha 1, skeletal muscle)
- VPS33B (VPS33B late endosome and lysosome associated)
- HSPG2 (heparan sulfate proteoglycan 2)
- VTI1A (vesicle transport through interaction with t-SNAREs 1A)
- GLE1 (GLE1 RNA export mediator)
- UBA1 (ubiquitin like modifier activating enzyme 1)
- ERBB3 (erb-b2 receptor tyrosine kinase 3)
- KIF5C (kinesin family member 5C)
- DOK7 (docking protein 7)
- MT-ND1 (mitochondrially encoded NADH dehydrogenase 1)
- MT-CO2 (mitochondrially encoded cytochrome c oxidase II)
- CHAT (choline O-acetyltransferase)
- ITGB4 (integrin subunit beta 4)
- SLC35A3 (solute carrier family 35 member A3)
- FBN2 (fibrillin 2)
- DHCR24 (24-dehydrocholesterol reductase)
- CHMP1A (charged multivesicular body protein 1A)
- MT-TH (mitochondrially encoded tRNA histidine)
- MT-CO1 (mitochondrially encoded cytochrome c oxidase I)
- FAM20C (FAM20C golgi associated secretory pathway kinase)
- ERCC2 (ERCC excision repair 2, TFIIH core complex helicase subunit)
- GBE1 (1,4-alpha-glucan branching enzyme 1)
- ERCC6 (ERCC excision repair 6, chromatin remodeling factor)

Gene list: arthrogryposis multiplex congenita
A muscle tissue disease characterized by congenital joint contractures of hand and feet. (Human Disease Ontology, DOID_0050646)
Link: http://compbio.charite.de/hpoweb/showterm?id=HP:0002804
